D-glutamate cyclase activity
Xenopus laevis, Gene Ontology annotations

Catalysis of the reaction: D-glutamate = 5-oxo-D-proline + H2O.

Identifier: GO:0047820
Parent terms: is a cyclase activity; is a hydro-lyase activity
Aspect: molecular function
Evidence codes: IEA electronic annotation

Genes annotated directly (1):
- dglucy.L (D-glutamate cyclase L homeolog): enables, IEA
